GO term: gamma-aminobutyric acid secretion, neurotransmission
Species: Drosophila melanogaster
Database: Gene Ontology annotations
Description: The regulated release of gamma-aminobutyric acid by a cell, in which the gamma-aminobutyric acid acts as a neurotransmitter.
Identifier: GO:0061534
Parent terms: is a neurotransmitter secretion; is a gamma-aminobutyric acid secretion; part of synaptic transmission, GABAergic
Aspect: biological process
Evidence codes: IMP mutant phenotype

Genes annotated directly (1):
- rogdi (rogdi): involved in, IMP PMID:28900300
